NIST Fine100vs500Pilot2
Homo sapiens, Enrichr library Enrichr Users Contributed Lists 2020

Set type: gene lists contributed by users
Resource: https://maayanlab.cloud/Enrichr

Genes (76):
- ACVR1B (activin A receptor type 1B)
- ARF4 (ARF GTPase 4)
- ARMC1 (armadillo repeat containing 1)
- ARPC3 (actin related protein 2/3 complex subunit 3)
- BCL2L11 (BCL2 like 11)
- BLZF1 (basic leucine zipper nuclear factor 1)
- CCNDBP1 (cyclin D1 binding protein 1)
- CNOT7 (CCR4-NOT transcription complex subunit 7)
- CRYZL1 (crystallin zeta like 1)
- DANCR (differentiation antagonizing non-protein coding RNA)
- DBNDD2 (dysbindin domain containing 2)
- DHCR24 (24-dehydrocholesterol reductase)
- DYNC1I2 (dynein cytoplasmic 1 intermediate chain 2)
- DZIP3 (DAZ interacting zinc finger protein 3)
- EIF1B (eukaryotic translation initiation factor 1B)
- EIF4G1 (eukaryotic translation initiation factor 4 gamma 1)
- ENKUR (enkurin, TRPC channel interacting protein)
- ENOPH1 (enolase-phosphatase 1)
- FDX1 (ferredoxin 1)
- FTSJ3 (FtsJ RNA 2'-O-methyltransferase 3)
- GLIPR2 (GLI pathogenesis related 2)
- HADHA (hydroxyacyl-CoA dehydrogenase trifunctional multienzyme complex subunit alpha)
- HSPA14 (heat shock protein family A (Hsp70) member 14)
- IFI30 (IFI30 lysosomal thiol reductase)
- KAT7 (lysine acetyltransferase 7)
- KIF5B (kinesin family member 5B)
- KPNA6 (karyopherin subunit alpha 6)
- KPNA7 (karyopherin subunit alpha 7)
- KRT23 (keratin 23)
- LYPD3 (LY6/PLAUR domain containing 3)
- MDH1 (malate dehydrogenase 1)
- MPZL3 (myelin protein zero like 3)
- MRPL40 (mitochondrial ribosomal protein L40)
- MRPS18B (mitochondrial ribosomal protein S18B)
- MYL12A (myosin light chain 12A)
- MYL12B (myosin light chain 12B)
- NAP1L4 (nucleosome assembly protein 1 like 4)
- NDUFA9 (NADH:ubiquinone oxidoreductase subunit A9)
- NOP10 (NOP10 ribonucleoprotein)
- P4HB (prolyl 4-hydroxylase subunit beta)
- PABPC4 (poly(A) binding protein cytoplasmic 4)
- PDK4 (pyruvate dehydrogenase kinase 4)
- PHF10 (PHD finger protein 10)
- PNO1 (partner of NOB1 homolog)
- POF1B (POF1B actin binding protein)
- PPP1CC (protein phosphatase 1 catalytic subunit gamma)
- PSMG2 (proteasome assembly chaperone 2)
- RNF130 (ring finger protein 130)
- RNF40 (ring finger protein 40)
- RPL11 (ribosomal protein L11)
- RPL27 (ribosomal protein L27)
- RPS11 (ribosomal protein S11)
- RTF1 (RTF1 homolog, Paf1/RNA polymerase II complex component)
- SAMHD1 (SAM and HD domain containing deoxynucleoside triphosphate triphosphohydrolase 1)
- SAP30BP (SAP30 binding protein)
- SCYL2 (SCY1 like pseudokinase 2)
- SH3GL1 (SH3 domain containing GRB2 like 1, endophilin A2)
- SLU7 (spliceosome associated SLU7)
- SMG6 (SMG6 nonsense mediated mRNA decay factor)
- SMURF1 (SMAD specific E3 ubiquitin protein ligase 1)
- TAF10 (TATA-box binding protein associated factor 10)
- THYN1 (thymocyte nuclear protein 1)
- TMEM106C (transmembrane protein 106C)
- TMEM33 (transmembrane protein 33)
- TNFRSF10A (TNF receptor superfamily member 10a)
- TNFRSF10B (TNF receptor superfamily member 10b)
- TNFRSF10C (TNF receptor superfamily member 10c)
- TNFRSF10D (TNF receptor superfamily member 10d)
- TRRAP (transformation/transcription domain associated protein)
- TUBA1C (tubulin alpha 1c)
- TWSG1 (twisted gastrulation BMP signaling modulator 1)
- USP36 (ubiquitin specific peptidase 36)
- USP53 (ubiquitin specific peptidase 53)
- VCP (valosin containing protein)
- ZMAT2 (zinc finger matrin-type 2)
- ZNF32 (zinc finger protein 32)
